# Bhlhe41 (basic helix-loop-helix family, member e41) (part 2 of 2)

Organism: Mus musculus
Source: TFLink, small- and large-scale evidence

Targets, continued:
Wars2, Rbx1, Cul3, Prkar2b, Hsp90ab1, Ift46, Siah1a, Abcd3, Ubtd1, Isca1, Ehd1, Thap7, Psmf1, Tbc1d12, Odf2, Dut, Larp4b, Utp4, Pofut2, Qki, Rnf19a, Dmrt3, Tut7, Gin1, Arhgap30,
Socs7, Carnmt1, Mob4, Tmem219, Rnf44, Tmem126b, Sod1, Timmdc1, Nadk2, Dusp14, Dipk2a, Msto1, Lilra6, Tcf7l2, Man2b2, Smcr8, Mob3b, Zbtb35, Arf6, Ltn1, Slc35f5, Polg2, Npas2, Fam53a, Card6,
Atraid, Herc2, Tmem268, Ttll4, Nup188, Zfp758, Zc3h8, Pde7b, R3hcc1, Pcnx4, Gorasp2, Tm9sf1, Ramac, Hmgn2, Dmtn, Zfp512b, Amigo1, Hmgcr, Tcf4, Usp22, Klhl17, Mcoln1, Flt3l, Nop16, Purb,
Rnpc3, Bub1b, Cfap54, Mef2d, Abca5, Tars3, Dcaf5, Tbc1d15, Crebzf, Gpr146, Pagr1a, Rassf1, Ryr2, Capn10, Sec24c, Prkcz, Rmp64, Btg1, Chic2, Rfesd, Pot1a, Dok1, Akt1s1, Lig3, Cep85,
Ap5m1, Dnajb9, Kif21b, Mrps27, Brd2, Sgtb, Wasl, Phf12, Dhx33, Rpf1, Pold1, Churc1, Iba57, Tra2a, Rad9a, Pfn1, Mcee, Pwwp3a, Pag1, Phf8, Gtf2a2, Atp1a1, Dtnb, Adk, Wdr81,
Zfp446, Srcap, Ep400, Rgl1, Ppp1r14a, Thumpd2, Bsdc1, Mrps34, Atp6ap2, Ap2a2, Rgs2, Btaf1, Ddx24, Mettl28, Pigv, Igf2bp1, Rab1a, Ndc1, Tlk2, Atrn, Septin9, Nfia, Nin, Ptma, Rubcn,
Tbc1d2, Ppp1r10, Nek8, Pfkfb4, Slc26a6, Chmp4b, Tspan13, Slc39a3, Mef2c, Kif17, Lamtor5, Rundc3b, Tstd2, Them6, Lsm11, Zfp839, Sc5d, Rce1, Ino80c, Mlx, Lacc1, Lims1, Lrrc58, Ptdss2, Fgfr1op2,
Sf3b1, Npcd, Cnn3, Smyd2, Seh1l, Mvd, Tpt1, Btbd8, Eid2b, Per2, Wac, Syngr1, Sec22a, Pik3ap1, Nadk, Trappc8, Micu1, Far1, Tent2, Hinfp, Cyp46a1, Pfkfb2, Fbxw11, Tes, Crk,
Stag3, Coprs, Dtd2, Crb3, Slc38a7, Hsd17b10, Dip2a, Smurf2, 3110001I22Rik, Snx8, Kdm1b, Bcs1l, Bcl2l11, Dazap1, Skic8, Fkbp3, Acss2, Bcas2, Tia1, Pigs, Zfc3h1, Ppm1d, Aip, Nck1, Prps1l3,
Rcbtb2, Tmem39b, Tmem87b, Zhx1, Csde1, Tmem60, Snrpa, Odad1, Tprkb, Teddm2, Mthfd1, Zbtb7a, Noc2l, Znfx1, Ppp4r1, Adipor1, Ttc3, Cmip, Gnptg, Mesd, Hmg20b, Zbtb42, Slc48a1, Cndp2, Dennd4b,
Azin1, Acad11, Kcnc3, Tfrc, Rps20, Pate2, Cul5, Zfp28, Nudt6, Tlcd2, Ube3c, Dlgap4, Snupn, Scoc, Rtf1, Cdk8, D630036H23Rik, Gm5617, Eif4b, Hibadh, Xpot, Rpl13a, Kdm3a, Prdm4, Cdc37l1,
Rictor, Marchf5, Casc3, Rsrp1, Eml5, Rnf2, Mmd, Usp1, Plekhm1, Mthfd2l, Prpf4b, Pbrm1, Cdkn2d, Dnaaf1, Pitrm1, Rasal1, Rflnb, Zbtb18, Tnrc6c, Nol11, Fbxo25, Odad3, Polr2m, Pard6b, Mtx3,
Traf4, Aen, Poldip2, B4galt1, Atxn2, Cisd1, Smyd4, Pcyt1b, Lrriq3, Limk1, Dusp5, Mospd2, Sdha, Zfp296, Rps7, Tyw1, Hyou1, 2310057M21Rik, Lrp6, Stxbp1, Jade2, Spice1, Ppip5k1, Dbf4, Cr2,
Tfg, Mfsd11, Dhx29, Arfrp1, Npc2, Flywch1, Ankrd63, Ddx54, Ferry3, Terf2, Ripor2, Llgl1, Smim20, Prmt7, Fbxl4, Foxred2, Rcor2, Dact3, Emilin2, Actn2, Tigd5, Ccdc122, Fgd6, Smyd5, Cebpz,
Jkamp, Tmem38b, Zeb1, Rtn4, Lss, Klf11, Pop7, Epn1, Ggnbp2, Rcbtb1, Atp5mk, Dnttip1, Arl6, Twsg1, Inhca, Hnrnpl, Slc30a5, Pcbp1, Tssk3, Rexo5, Grcc10, Esyt1, Tomm20, St6galnac3, Spata33,
Riok2, Tbc1d20, Dstn, Tada1, Mtarc2, Dmxl1, Gpd2, Wbp4, Narf, Cisd3, Bbs7, Ccdc87, Fam162a, Zfp944, Det1, Xpo1, Dync2i1, Rap2a, Map3k14, Usf2, Man2a2, Saysd1, Tmbim4, Emd, Tmem97,
Papola, Cdk7, Irf1, Sdf4, Mrtfb, Klf10, Ino80, Dll3, Cdk2ap2, Twf2, E130116L18Rik, Rab11fip1, Ezh2, Pcnt, D16Ertd472e, Khk, Ankrd26, Irf3, Hlf, Arl4a, Chd1, Rprd2, Plxnc1, Adam9, Itgb3,
Pot1b, Alg5, Serac1, Zfp207, Capza1, Ccnj, Lig4, Meiob, Heatr3, Srrm2, Arhgap29, Hcfc2, Opa3, Slc10a7, Gchfr, Gpm6b, Auh, Dhx35, Triobp, Sec24b, Scp2, Ilkap, Mlycd, Polr2g, Wdsub1,
Zbtb8os, Ccdc50, Zcchc10, Ift52, Rpf2, Washc1, Aldoa, Pcm1, Gmeb2, Ubc, Pheta2, Manf, Pank3, Synj1, Dot1l, Fbrsl1, Prr7, Alg9, Dgcr2, Ddx39b, Nfkbib, Atg9a, Hemk2, Acsl4, Zranb1,
Hmg20a, Akap10, Me3, Rmnd5b, Ankib1, Vamp2, Tusc2, Polr3c, Rasgef1c, Afg2a, Tsr1, Ppib, Srsf6, Mitd1, G3bp2, Leng8, Uchl3, Pten, Abhd11, Tspyl2, Mycbp2, Vcp, Dusp1, Slc25a36, Stx6,
Wdr26, Prpf39, Polh, Flvcr2, Fars2, Ncln, H13, Lin52, Hopx, Pop1, Eif4a2, Nudt4, Aga, Mtnd4, Wfdc3, Timcc, Htatsf1, Alkbh2, Cd99l2, Tfeb, Ark2n, Bola1, Gpr19, Xxylt1, Snrnp25,
Ifnar1, Sub1, AW554918, Zpbp2, Gatad1, Cecr2, Prep, Tnpo2, Akap8, Polr2j, Acbd3, Pabpc1, Depdc1b, Tmem126a, Phip, Nelfb, Traf3, Rnf213, Wbp1, Ppp1r3f, Mex3b, Tet2, Zcwpw1, Srfbp1, Cul1,
Tlcd3a, Lmo2, Zc3h14, Zbtb5, Hnrnpa2b1, Zfp365, Ttll5, Cpne2, Cdnf, Ccs, Tnfrsf8, Cpeb2, Zfp612, Gstp1, Ogdhl, Gm10190, Tmem131l, Srsf2, Zfp36l2, Erbb3, Nmnat1, Snx16, Limk2, Ndufa13, Ckap4,
Insm1, Uba5, P4hb, Ptbp3, Gm26920, U2af2, Mief2, Acot8, Ints9, Ntn3, Parpbp, Stambpl1, Zdhhc5, Lonp2, Zfp319, Odf2l, Mbtd1, Vps37b, Srr, Ikzf2, Gfpt1, Suco, Cd164, Atpaf2, Tmbim1,
Sdhd, Smg6, Wdr5b, Il16, Gm7008, Dock4, Dgke, Trim24, Pik3ca, Creb1, Mogat1, Zfp943, Pde4dip, Dcaf11, Ncapg2, Vac14, Mtch1, Ect2, Ppia, Fam78a, Gpbp1l1, Tubg1, Grk4, Zfx, Mynn,
Ldha, Sh3glb1, Nedd8, Sgta, Trip4, Tpm1, Hexd, Hnrnpf, Arl2, Fbxw7, Coq9, Ndufaf4, Nudt16l1, Nsun6, Mcmbp, Dctn6, Erg28, Ccar1, Sltm, Ube3d, Tmem181a, Wdfy1, Golgb1, Nkrf, Pdk3,
Rhobtb1, Lzts2, Trp53bp2, Hlx, Rfc1, Krcc1, Cnot3, Noct, Msl2, Dr1, Mrpl19, Zfp444, Chst15, Wdtc1, Acat2, Gstm1, Samm50, Cpq, Mroh1, Ostf1, Mgll, Epc1, Tmem147, Ccdc192, Mtnd3,
Gm10837, Josd2, U2surp, Samsn1, Akap11, Mia3, Sumo3, Gtf2h1, Stip1, Cox18, Trim41, Desi1, Cdk13, Rasa1, Klhl22, Fubp3, Trappc1, Cdk6, Bap1, Kif19a, Hsbp1, Slc30a3, Nanp, Rnft1, Ubb,
Unkl, Cib1, Bnip3l, Maff, Btg3, Hsd17b8, Sigmar1, Pim3, Il3ra, Pnn, Prkd3, Brme1, Fam171b, Mrps18a, Htra4, Zswim5, Acad10, Ergic2, Cebpd, Hnrnpa0, Ubxn2b, Ndel1, Adam10, Haus1, Ranbp9,
Man1b1, Cfap57, Cct3, Xrra1, Sgpp1, Eed, Coro7, Prrc2a, Selenoi, Agps, Supt4a, Shld2, Chic1, Zbtb38, Armcx3, Bfar, Appl1, Zfp41, Rnf220, Copg2, Gnb1l, Psmb9, Ppm1e, Ube2i, Uap1l1,
Morf4l1, Prrt2, Letmd1, Mfhas1, Zfp707, Eif1b, Ccnh, Herpud2, Swt1, Pde7a, Gse1, Pik3cd, Mgme1, Cbfa2t2, Ube2t, Nol7, Stmn1, Aimp2, Gatc, Osbpl9, Oard1, Tsc22d2, Usp8, Zfp217, Rps5,
Fasn, Dnpep, Sf3a2, Wdfy4, Diablo, Get4, Lonp1, C1galt1, Patj, Id3, Abca3, Atp6v1e1, Ola1, Pms2, Cdc42ep3, Gm11168, Taf13, Kras, Bmp1, Nopchap1, Oxsr1, Sh2b3, Zfp526, Pacs1, Atf7,
Slc41a3, Thoc6, Hsf2, Arhgap26, Mblac2, Nosip, Ptges3, Lrrc47, Tle6, Qrich1, Gdi2, Art5, Gm10717, Ndufa11, Nr1d1, Dmpk, Washc2, Zc2hc1c, Tnfrsf9, Prdx6, Eif5, Klhl35, Ocel1, Pmpca, Nckap5l,
Vps26a, Ntpcr, Slc33a1, Septin11, Ncbp2as2, Anln, Gm28047, Herc3, Elmo2, Camkk2, Pm20d2, Arhgap10, Clpx, Ift80, Trp53inp1, C1qbp, Syt2, Polr2i, Fam32a, Cfap298, Purg, Zbtb14, Alas1, Galnt6, Slc38a12,
Pxn, Snrnp200, Ints3, Gadd45g, Apc, Tm2d2, Mysm1, Klf4, Prkdc, Tmem8b, Pan3, Cox4i1, Septin10, Larp7, Pdik1l, Adamts6, Derl3, Rabep1, Cherp, Mafk, Zmym4, Rbm6, Gm5464, Zfp821, Lrsam1,
Wwp1, Ctsl, Moap1, Srd5a1, Kmt5b, Ap1b1, Entr1, Gm10941, Nr2f6, Eif3k, Vps13a, Znrf3, Prkaca, Sun1, Ugp2, Gm5447, 4933430I17Rik, Pdxk, Rpl22l1, Erc1, Acadm, Spata13, Top1mt, Chd1l, Zfp747l1,
Mtres1, Xpc, Zbtb40, Optn, Stpg1, Noxo1, Sertad2, Hcfc1r1, Dnajc16, Usp31, Exosc5, Mllt1, Pcsk4, Clcn2, Cap1, Scn2b, Rbm19, Dtx3l, Rnf114, Tmem198b, Elp6, Rae1, A730061H03Rik, Trmt112, Grk6,
Pusl1, Ciart, Ccdc171, Atp6v1a, Prkrip1, Emg1, Snn, Top3a, Mapk9, Stx11, Atosa, Tmem258, Slc10a3, Cplane1, Fbxl3, Znhit3, Prickle3, Fpgt, Bhlhe41, Tbc1d14, Ddi2, Arf1, Pgk1, Slc72a1, Cntrl,
Zgpat, Mga, Rbm48, Zbtb25, Ap3b1, Gga3, Alg1, Glyr1, Atp6v0e, Dbnl, Igkj5, Ap3m1, Ift54, Fyttd1, Mterf4, Tram1, Adipor2, Ccdc91, Tbcel, Efcab14, Mak16, Cyba, Per1, Ube2f, Asb13,
Pelp1, Yif1b, Ndrg1, Stk11ip, Rbmx2, Ptp4a2, Pcgf1, Znrf2, Zfp771, Lpcat1, Slc37a3, Echdc1, Phf3, Casp7, Sgk3, Lratd2, Dmac2, Pole4, Ddb2, Zfp281, Hrh3, Rap1gds1, E2f3, Mrps28, Uchl5,
Letm2, Wbp1l, Isy1, Slc60a1, Ccdc86, Slc16a10, Rpl26, Noa1, Tmem144, Ppp2r5a, Rars1, Mt2, Dyrk2, Tmem64, Ago3, Sec31a, Fxr2, Dis3l2, Caprin2, Rab3il1, Dpm2, Atp6v0d1, Pmaip1, Mccc2, Dip2c,
Ccno, Ctu2, Dag1, Rev1, Peak1, 6430550D23Rik, Asphd1, Epcam, Laptm5, Atf7ip, Slc30a7, Tcaim, Cstf2, Ppp4r2, Bhlha15, Atp13a3, Tnni1, Slc25a1, Uqcrq, Elapor1, Recql4, Adrb2, Taldo1, Snx13, Sdc3,
Pld6, Prkar1b, Pnpt1, Vapa, Ggnbp1, Mtfr2, Chchd5, Hes1, Dbndd2, Fam222a, Lsm8, Mylip, Il4ra, Dhx40, Mex3c, Plekha1, Rab3ip, Map10, Mapk8, Ptgr3, Myo1c, U2af1, Cfap410, Nr1d2, Nrdc,
Ddx10, Sec11c, Taf5l, Zfp644, Fkbp1a, Pgrmc2, Jtb, Ppat, Leprot, Cyp4v3, Memo1, Zbtb2, Mrpl23, Wars1, Dusp4, Rnf139, Chaf1a, Aldh6a1, Ell, Cutc, Maea, Rabgap1l, Siva1, Snx2, Lsg1,
Wwox, Rassf4, Rps10, Zfp507, Mxd4, Polr2e, Tm9sf3, Abhd17b, Fbxo43, Eif1ax, Dipk1b, Marchf6, Ubr2, Gm20503, Satb1, Sh3gl1, Natd1, Tagln2, Dnaaf19, Phactr4, Chmp2a, Pik3cb, Plekhj1, Fzd5, Tmcc1,
Msmo1, Clk4, Setd5, Tmed8, Fkbp11, Srek1ip1, Paxx, Cnih4, Usp42, Tial1, Csnk1g3, Nudt9, Ccdc163, Pias1, Trappc3, Sec61a1, Atrnl1, Urgcp, Zfp524, Osbpl5, Ccnd2, Nfyc, Fundc2, S100a3, Serbp1,
Commd9, Sae1, Sec23ip, Pld2, Chaf1b, Sugp2, Bmi1, Phf21a, Insig2, Klf16, Rnf130, Pard6a, Dmxl2, Zfyve9, Tbc1d17, Zng1, Arfip2, Exoc8, Hspe1, Haus3, Clns1a, Tvp23b, Mecp2, Asxl2, Prcp,
Scaf8, Cdc42, Napb, Rap1a, Tle1, Rab7, Lats2, Taf8, Hook2, Fem1b, Dkc1, Thrap3, Rbm7, Utp23, Smpd3, Edf1, Mars1, Tbc1d13, Slain2, Slc3a2, Eif2b3, Ankrd24, Dll4, Dlg1, Xntrpc,
Sema5a, Dhx38, Zfp473, Nek2, Rbm26, Cdc34, Kcp, Odc1, Sgpl1, Ints6, Picalm, Pgp, Tet3, Hipk2, Sympk, Polr3a, Dennd5a, Nat8f1, Tpst2, Tmem59, Igkv4-91, Avl9, Dcaf6, Acap3, Armc6,
Mapk14, Phf20, Atg16l2, Dbi, Slc35e1, Ndufa1, Dnajb4, Grb2, Avpi1, Cbx2, Tmed3, Ccdc40, Dpy19l1, Uqcc3, Isoc1, Zrsr2, 1810024B03Rik, Dnajc21, Lap3, Map3k2, Eps15l1, Med31, Mrps26, Mat2b, Map3k9,
Sh3bp5, Tbccd1, Ermp1, Arhgap27, Timm17a, Sh3rf3, Exoc6, Ccdc127, Ca5b, Zbed4, Itpr1, Atf2, Fndc3a, Myo6, Tef, Foxa3, Zbtb37, Dhx34, Fdxr, Zfp949, Stat3, Gm20532, Sinhcaf, Arfgef2, Gm6658,
Abcc4, Coa7, Snx18, Kdsr, Rmi1, Ube2d3, Tbkbp1, Heatr5a, Eif2ak4, Rad17, Gjc1, Mrpl17, Zfp593, Atp6v1b2, Arpc5, Zyx, Plekho1, Zbtb12, Ebpl, Birc2, Cnnm2, Vav2, Dlx2, Hsp90aa1, Gm26620,
Tmem63b, Stt3a, Nfic, Rpl36a, Szrd1, Gadd45b, Ovca2, Ankmy2, Cdkn1b, Clk2, Sgsh, Phb2, Psme3, Spry4, Dapk3, Sil1, Max, Chrac1, Chtop, Zfp668, Atp2a2, Slc25a32, Fmnl3, Usp33, Pgbd5,
Taf4b, Rrp8, Zkscan14, Lins1, Zmym6, Pigp, Rps3a1, Nolc1, Ss18l1, Rnf167, Iqgap3, Nt5c3, Slc39a10, Hoga1, Gm29427, Ubxn4, Cnot8, Inpp4b, Tmc8, Chtf8, Gpkow, Gclc, Trpm7, Srd5a3, Nuak2,
Cops4, Rab24, Mrpl13, Snx1, Lrrc20, Pim2, Bbc3, Mapk7, Hacl2, Insig1, Ptpa, Gsn, Mrps16, Slc1a4, Zfp622, Atic, Btla, Rhbdd1, Ttyh3, Ciao1, Tanc2, Mcoln2, Ppp1r35, Trim25, Ptpn23,
Foxn2, Ncor2, Ttll11, Vps18, Polr3d, Prc1, Ppfia3, Api5, B9d1, Cdkn2aip, Slc2a6, Gm29394, Iqce, Mfsd1, Nomo1, Gpbp1, Tprg1l, Actr2, Nr2c2, Rpa1, Elavl1, Hid1, Ei24, Ormdl3, Arpc1a,
Rida, Ube2n, Zswim3, Bnip3, Phb1, Ccdc159, Usb1, Bmp2k, Rbbp4, Rhoq, Kyat1, Bhlhe40, Myo1d, Osbp, Map3k12, Map2k6, Glrx2, Slc75a1, Atosb, Ppp3r1, Krr1, Actr3, Srrm1, Cltc, Tuba4a,
Kctd20, Tmem71, Camsap2, Tmem165, Sirt4, Rpsa, Ripk1, Lactb2, Zbtb10, Coil, Fra10ac1, Rps6ka5, Rnf157, Hvcn1, Cabcoco1, Brca1, Akap13, Phf6, Mms19, Kctd12, Slc31a2, Rad51b, Zfp438, Gabpb1, Gatd3a,
Hoxa7, Nemp1, Marchf8, Smurf1, Kif1b, Ppp1r15b, Ehd2, Gpatch4, Qtrt2, Arrdc4, Cipc, Actb, Nudt3, Cln3, Tnpo3, Msantd2, Tsnaxip1, Prkca, Cds2, Lyst, Suv39h1, Mpv17, Klhl24, Thap12, Fhip2a,
Ttc7, Vps37c, Klhdc1, Nup153, Zfp142, Rell2, Irag2, Chd2, Snx25, Spop, Zfp14, Gfi1b, Zfp292, Lsm2, Irs2, Rftn1, Eefsec, Vps11, Senp8, Ssbp2, Mrpl20, Llgl2, Dyrk1a, Gpc2, Smdt1,
Poc1b, Dlk1, Gtf3a, Mafa, Rpl7l1, Tlnrd1, Slc35h1, Aldh7a1, Usp14, Xrcc6, Zgrf1, Tamm41, Arv1, Nampt, Hrob, Slc41a1, Mrpl2, Tsc22d4, Siral2, Srrd, Pak2, Susd6, Lonrf1, Coa4, H2az1,
Myo19, Cers5, Slc25a11, Farsa, Trp53i11, Mettl5, Sat1, Rnf20, Peds1, Rnf111, Adi1, Pcgf3, Cd24a, Stkld1, Bag4, Polr3h, Anxa11, Dad1, Cacybp, Sypl1, Akap9, Brap, Arid1b, Rest, Loxl3,
Slf2, Mtbp, Osbpl1a, Ccdc61, Tspan2, Kcnj11, Tlk1, Dpy30, Zfp655, Smyd3, Zfp280c, Ap2m1, Rars2, Plekhg2, Snai1, Mtnap1, Ssbp1, Nanos1, Pgm2l1, Tmem170b, Espl1, Acot13, Enkur, Vps33a, Prdx3,
Kifc2, Lat2, Ribc1, Cfap97, Lnpep, Fam98a, Ndrg4, Slc38a1, Unc13a, Ago2, Agfg2, Nfyb, Rchy1, Lrrc8a, Mrpl37, Dclre1c, Dgat2, Arhgap15, Treml2, Qtrt1, Ubap2, Safb, Erap1, Tmem266, Ppa1,
Zfp933, Ttc9c, Csnk1a1, Meig1, Pabir1, Smap1, Orai2, Kdm6a, Osgep, Uqcc2, Spag9, Stk17b, Usp53, Osbpl11, Mcm8, Cry2, Lpp, Tsg101, Trim59, Plekhf2, Apba1, Grwd1, Supv3l1, Tbc1d24, Psmd13,
Ptpn1, Aplp2, Tbk1, Abhd14b, Ftl1, Gpaa1, Atp5f1d, Pld4, Washc5, Bckdha, Luc7l3, Ipp, Aldh4a1, Dis3l, Fanca, Cox5a, Smim8, Lmo4, Snapin, Tmem179b, Naga, Qdpr, Atp6v1d, Il1rap, Slc4a7,
Lmbr1l, Rara, Fzd3, Sgo1, Bltp3a, Ksr2, Tasor2, Cbx7, Kcna3, Ap5b1, Golga5, Washc4, Zcchc24, Rbm4b, Bag6, Prkacb, Plec, Elk4, Hnrnpa1, Svil, En1, Gpr171, Cacul1, Slmap, Pacsin1,
Acbd4, Man2a1, Dap3, Ppfibp2, Sfxn5, Phka2, Tex30, Tap1, Slc35g1, Ercc6, Grb10, Ip6k1, Rock2, Spire2, Bcap31, Lrrc8d, Msi2, Dnaaf10, Gtf2f2, Sec22b, Elmo1, H4c1, Sec14l1, Arhgef1, Phlda1,
Rplp2, Kdm7a, Top2b, Gstt2, Smndc1, Bicdl1, Vps13b, Map3k1, Fam91a1, Taf6l, Tars1, Dbp, Runx3, Fam168b, Tmem191, Sirt2, Ogfrl1, Vkorc1l1, Camkv, Tssc4, Mrpl54, Cnot4, Tmem116, Fkbp4, Acvr1b,
Mgat2, Hyal2, Lcmt2, Cic, Kat6b, Hsph1, Lgals8, Stpg2, Cox6b1, Khdc4, Marveld2, Irak2, Ttc19, Usp34, Gm9949, Cc2d1a, Eif3j1, Tln1, Ankzf1, Ppp1r21, Ndufaf7, Rnf103, Kank3, Tmem19, Crocc,
Cfap184, Pdhx, Mxd1, Prkar1a, Zfp46, Rras, Slc17a9, Cbx4, Atf6b, Med26, Snx9, Mbnl1, Ankrd13d, Gm21985, Champ1, Akr1b1, Arhgap20, Rpap2, Eif5a2, Tspan14, Rcc1, Eif2b5, Mat2a, Serinc1, Hmgb1,
Lrfn4, Slc9a7, Chka, Rnf14, Gclm, Ccdc30, Il27ra, Zfp652, Gm10643, Pcid2, Ube2z, Haus4, Sfxn1, Sppl3, Zbtb20, Pes1, Nktr, Epm2aip1, M6pr, Fam120a, Vash2, Ccdc38, Ptp4a3, Ammecr1, Spred3,
Kcnab2, Rad9b, Actl6a, Lmnb1, Colgalt1, Il6ra, Prkce, Hnrnpm, Dcp1b, Wdr36, Polr2b, Ccdc92, Orc3, Fgf9, Itpkc, Mthfsd, Slc25a33, Glrx3, Usp39, Coa5, Ap2b1, Coro1b, Fbxo3, Atg3, Ccdc62,
Mrpl28, Slc39a14, Get3, Gtf3c4, Pds5a, Nr4a3, Efl1, Pkd1, Cmtm6, Metap1, Nfe2l2, Prr3, Rab28, Zfp747, Trim37, Smg1, Mindy2, Ep300, Zfp91, Rpl34, Hacd3, Serf2, Ubr5, Pno1, Hnrnpu,
Slc25a13, Naa30, Sco2, Atg2b, Mrpl49, Timm10b, Srebf1, Cd2bp2, Ehmt2, Sptlc1, Rhoa, Ipo5, Fam13a, Heg1, Gns, Mfn2, 4930524J08Rik, Adgrl1, Septin2, Etnk1, Vps13c, Scrib, Cyp27a1, Abhd18, Zmat2,
Spidr, Mrs2, Mydgf, Sart3, Zbed6, Adcy3, Ccdc85b, Cenpf, Nmt2, Rap1b, Hs2st1, Clcn3, Sacs, Stag1, Zswim8, Atp6v1c1, Mtg2, Pgghg, Frat2, Tesmin, Zfp263, Fbxl17, Ywhag, Glud1, Smc4,
Ddit4l, St3gal6, Ext2, Cd2ap, Cers2, Dhodh, Mtg1, Ttll1, Rgs16, Tspyl1, Nop2, Tpgs2, Ano7, Slc35e2, Mapk1, Mtmr12, Aifm1, Xrcc1, Ppp1r12b, Zxdc, Dennd6a, Ripk3, Nsmce2, Strbp, Ablim2,
Wdr70, Armcx6, Pcmtd1, Parp6, Plekhg3, Slc25a5, Uck2, Dffa, Eif4ebp2, Ppil6, Med17, Clta, Rpl14, Macroh2a1, Psma7, Stt3b, Anapc13, Add3, Retreg2, Gnb1, Ipo8, Pip5k1c, Bloc1s6, Ranbp1, Sav1,
Stx4a, Rassf3, Atoh7, Fyco1, Sik3, Cdc14a, Rexo2, Spg11, Ddx55, Dcp2, Gm10762, Amz2, Fndc3b, Eif4ebp1, Cbl, Cnot9, Prorp, Ttbk2, Nprl3, Gart, Ccl25, Usp32, Prickle1, Bbof1, Cbx6,
Larp1, Sos2, Dolpp1, Ubac2, Rpl12, Scaf4, Lst1, Ctdsp1, Gm37988, Ppp1r13b, P2rx4, C2, Slc26a11, Tent4b, Glt28d2, Bsg, Zfas1, Cdc73, Kctd5, Kifc1, Mrps21, Socs2, Ddx52, Orai1, Farsb,
Acox1, Fancc, Tceanc2, Smc6, Arih1, Zfp1, Tmem117, Zfand5, Mettl9, Necap1, Mmaa, Glce, Usp36, Kif2a, Gmppb, Tom1, Thap2, Ap1s2, Elovl1, Tmx4, Map2k5, Tmem11, Lrrc24, Cc2d1b, Phospho1,
Vti1b, Slc66a3, Ubn1, Paics, Zeb2, Sbno1, Hexb, Son, Mea1, Wdr53, Ddx51, Specc1l, Lman2, Nop14, Eeig2, Ap1m1, Lysmd3, Fchsd2, Lztfl1, Tmc6, Trim44, Ext1, Adh5, Tmem86a, Ivns1abp,
Cbarp, Rpl10a, Desi2, Gm21992, Selenof, Slc12a6, Ypel2, Parn, Nabp1, Hmga1, Ppp1r37, Tesk1, Rps2, Mast2, Rela, Adnp, Gpd1l, Matk, Plcl2, Pdk1, Ube2e3, Sstr2, Aup1, Rgs19, Anxa4,
Zpr1, Pik3ip1, Vmac, Mtfr1l, Bcl9, Ccnd3, Ano6, Pals1, Gm10715, Adss2, Trit1, Styx, Eif3h, Kcnj4, Cstb, Lrrc51, Ralgds, Zswim7, Rnf126, Hipk1, Atp2b1, Kmt2e, Ccdc126, Cd320, Dnase2a,
Gopc, Sec62, Calm3, Thumpd3, Morn1, Mgat1, Aars1, Mon2, Adamts7, Rrm2b, Ankrd28, Pnpla8, Myo5a, Vps4b, Lpin2, Spcs2, Pnrc2, Cxcr3, Rraga, Otud4, Sar1a, Sesn1, Fbxo30, Dop1a, Zfp512,
Spin1, Rtn4ip1, Zc3h11a, Nsmce4a
